Structure: duodenum lamina propria
Species: Mus musculus
Database: Alliance of Genome Resources curated wild-type expression
Identifier: EMAPA:27255
Parent terms: part of small intestine lamina propria
Aspect: anatomical structure

Genes expressed here (2):
- Fn1 (fibronectin 1): (TS28, immunohistochemistry) PMID:2461951
- Tnc (tenascin C): (TS28, immunohistochemistry) PMID:2461951
